# SLC25A26

Organism: Homo sapiens
Source: miEAA, NPInter precursor

microRNAs (2):
hsa-mir-122, hsa-mir-411
